Organism: Homo sapiens
Source: Enrichr library Rare Diseases GeneRIF ARCHS4 Predictions
Set type: genes associated with a disease
Resource: https://www.ncbi.nlm.nih.gov/gene/about-generif

Genes (200):
FTCD, AMBP, HAO2, CFI, RP4-608O15.3, ADI1, BHMT, A1CF, G6PC1, CYP2E1, AGXT2, FGA, F9, BAAT, F11, KNG1, RP11-35N6.6, ADH6, ITIH1, CYP2B6, SLCO1B3, ABCC6, SERPINA10, ABCB11, SERPINC1,
SERPINA4, GNMT, PROC, CFHR5, ORM2, AOX1, CYP8B1, ORM1, TMEM176A, SLC38A3, CYP4F2, F12, GLYCTK, ADH4, GLYAT, CYP2C18, TFR2, F7, C3P1, MBL2, C1S, PON1, POR, APOC3, PGLYRP2,
FMO5, HAO1, ACOX2, NR1H4, TDO2, HPR, FCN2, CYP4A11, ASGR2, SLC25A47, SARDH, GCKR, ANGPTL3, CYP2A6, CYB5A, ABCB4, RBP4, APCS, C4BPA, SLC22A1, ALDH4A1, VTN, APOC4, AZGP1P1, CCL15-CCL14,
CFHR4, APOA5, ADH1A, OTC, HP, CES1, HPX, ABCG8, PRODH2, TMPRSS6, MTND4P20, DMGDH, CYP2D6, ENTPD5, RGN, HGD, APOC1, RP5-966M1.6, FGG, FMO3, EHHADH, CRYAA, INHBC, ALB, EPHX1,
ACY1, GBP7, C6, CFHR2, UGT2B15, HPN, MAT1A, HSD17B6, PAH, SAA4, SHMT1, SLC28A1, TST, ACOT12, AADAC, DPYS, C2, PCK2, FGL1, C3, CYP2C9, SLC2A2, CES2, SLC22A7, ITIH3,
SELENOP, AFM, GLYATL1, MASP2, NR1I2, CYP4A22, UGT1A1, UGT1A3, APOH, CYP2C8, GJB1, APOC4-APOC2, CPB2, GC, UGT2B7, UROC1, ADH1B, SLC27A2, ABCG5, GYS2, RBP5, HGFAC, KHK, PCK1, LPA,
CFHR1, MTARC2, C4A, ITIH4, HRG, SLC10A1, HYAL1, ACSM5, PIPOX, C8A, CYP4F12, ACSM2B, SDS, ADH1C, FABP1, UGT2B10, ASL, APOC2, A1BG, SLCO1B1, AGXT, CFB, FGB, TMEM82, BHMT2,
NAT2, PLG, GPT, SEC16B, UGT1A4, MLXIPL, AKR1C4, CFHR3, ANG, F2, SERPINF2, MST1, SERPINA1, C8B, PLGLB2, AKR7A3, HNF4A, UGT2B4, HAAO, ACSM2A, APOF, SULT2A1, F13B, ARG1, C9

Set: Tyrosinemia type 1
